Organism: Mus musculus
Source: Gene Ontology annotations
Aspect: molecular function
Evidence codes: IEA electronic annotation; IMP mutant phenotype

Genes annotated directly (2):
- Cngb1: enables, IMP PMID:16980309; IMP (part of detection of chemical stimulus involved in sensory perception of smell; part of membrane depolarization; part of response to odorant; occurs in olfactory epithelial cell) PMID:28053034; IEA
- Cngb3: enables, IEA

Further genes annotated to more specific terms (9):
- Aqp1 (aquaporin 1)
- Cnga1
- Cnga2
- Cnga3
- Cnga4
- Hcn1
- Hcn2 (hyperpolarization-activated, cyclic nucleotide-gated K+ 2)
- Hcn4 (hyperpolarization-activated, cyclic nucleotide-gated K+ 4)
- Pex5l (peroxisomal biogenesis factor 5-like)

GO term: cyclic nucleotide-activated monoatomic ion channel activity
Enables the transmembrane transfer of an ion by a channel that opens when a cyclic nucleotide has been bound by the channel complex or one of its constituent parts.
Identifier: GO:0043855
Synonyms: cyclic nucleotide activated ion channel activity; cyclic nucleotide gated ion channel activity; cyclic nucleotide-gated monoatomic ion channel activity
Parent terms: is a ligand-gated monoatomic ion channel activity
Child terms with annotated genes: intracellularly cyclic nucleotide-activated monoatomic cation channel activity (11)
